# hydrolase activity, acting on carbon-nitrogen (but not peptide) bonds, in linear amidines

Organism: Xenopus laevis
Source: Gene Ontology annotations
Aspect: molecular function
Evidence codes: IEA electronic annotation

Catalysis of the hydrolysis of any non-peptide carbon-nitrogen bond in a linear amidine, a compound of the form R-C(=NH)-NH2.

Genes annotated directly: enables, IEA (5):
arg2.L, arg2.S, arg1.L, agmat.L, agmat.S

Further genes annotated to more specific terms (5):
- ddah2.L (DDAH family member 2, ADMA-independent L homeolog)
- allc.L (allantoicase L homeolog)
- padi4.S (peptidyl arginine deiminase 4 S homeolog)
- padi2.S (peptidyl arginine deiminase 2 S homeolog)
- ddah1.L (dimethylarginine dimethylaminohydrolase 1 L homeolog)

Identifier: GO:0016813
Parent terms: is a hydrolase activity, acting on carbon-nitrogen (but not peptide) bonds
Child terms with annotated genes: allantoicase activity (1); arginase activity (3); protein-arginine deiminase activity (2); dimethylargininase activity (2); guanidinobutyrase activity (2)
